Transcription factor: SRC (SRC proto-oncogene, non-receptor tyrosine kinase)
Species: Homo sapiens
Database: TransmiR v3, literature

Regulated microRNAs, direction not stated (2):
- hsa-mir-145: PMID 20351064
- hsa-mir-143: PMID 20351064
